Set: Protein phosphatase 2C
Species: Homo sapiens
Database: Harmonizome dataset InterPro Predicted Protein Domain Annotations
Link: https://www.ebi.ac.uk/interpro/entry/IPR015655
Set type: protein domain
Association: protein-protein domain associations by sequence similarity to domain signatures
Measurement: association by computational motif search

Genes (17):
ILKAP, PDP1, PDP2, PP2D1, PPM1A, PPM1B, PPM1D, PPM1E, PPM1F, PPM1G, PPM1H, PPM1J, PPM1K, PPM1L, PPM1M, PPM1N, TAB1
